# neuron differentiation

Organism: Rattus norvegicus
Source: Gene Ontology annotations
Aspect: biological process
Further genes annotated only to more specific terms: 1038
Evidence codes: IBA biological aspect of ancestor; IDA direct assay; IEA electronic annotation; IEP expression pattern; IMP mutant phenotype; ISO sequence orthology; ISS sequence or structural similarity; NAS non-traceable author statement; TAS traceable author statement

The process in which a relatively unspecialized cell acquires specialized features of a neuron.

Genes annotated directly (82):
- Rnf112 (ring finger protein 112): involved in, ISS; IEA; ISO
- Mbd1 (methyl-CpG binding domain protein 1): involved in, IEP PMID:19660178
- Id2 (inhibitor of DNA binding 2): involved in, IEP PMID:7908517; IBA
- Ptprr (protein tyrosine phosphatase, receptor type, R): involved in, IEP PMID:7814416
- Hes1 (hes family bHLH transcription factor 1): involved in, IEP PMID:9634594
- Mecp2 (methyl CpG binding protein 2): acts upstream of or within, ISO | involved in, IEP PMID:12605461; ISO
- Ascl1 (achaete-scute family bHLH transcription factor 1): acts upstream of or within, ISO | involved in, IBA; IEA; ISO
- Nes (nestin): involved in, NAS PMID:1689217
- Tubb5 (tubulin, beta 5 class I): involved in, IMP PMID:12234689
- Shc1 (SHC adaptor protein 1): involved in, IMP PMID:17274988
- Hes5 (hes family bHLH transcription factor 5): involved in, IEP PMID:1400497; IBA
- Vhl (von Hippel-Lindau tumor suppressor): involved in, IDA PMID:20125055
- Hspa1a (heat shock protein family A (Hsp70) member 1A): involved in, IEP PMID:23000394
- Myt1l (myelin transcription factor 1-like): involved in, ISS; IEA; ISO
- Vgf (VGF nerve growth factor inducible): involved in, TAS PMID:2017159
- Ngf (nerve growth factor): involved in, IMP PMID:23934089
- Atf4 (activating transcription factor 4): involved in, IEP PMID:19322020
- Ppp1cc (protein phosphatase 1 catalytic subunit gamma): acts upstream of or within, IDA PMID:17202132 | involved in, IBA
- Tubb4a (tubulin, beta 4A class IVa): involved in, IMP PMID:12234689
- Tubb3 (tubulin, beta 3 class III): involved in, IMP PMID:12234689
- Btg2 (BTG anti-proliferation factor 2): acts upstream of or within, IDA PMID:12360398 | involved in, IEP PMID:23000394
- Mtpn (myotrophin): involved in, NAS PMID:8576259
- Pcsk9 (proprotein convertase subtilisin/kexin type 9): involved in, IEA; ISO; ISS PMID:12552133
- Lhx2 (LIM homeobox 2): acts upstream of or within, ISO | involved in, IEP PMID:7678338; IBA
- Cops2 (COP9 signalosome subunit 2): involved in, IDA PMID:12524175
- Xrn2 (5'-3' exoribonuclease 2): involved in, IEP PMID:23933240
- Cdk5 (cyclin-dependent kinase 5): acts upstream of or within, ISO | involved in, IDA PMID:8846918
- Gdnf (glial cell derived neurotrophic factor): involved in, IDA PMID:15109990
- Bdnf (brain-derived neurotrophic factor): involved in, TAS PMID:12472905
- Nrbp2 (nuclear receptor binding protein 2): involved in, IBA; IEA; ISO
- Elavl4 (ELAV like RNA binding protein 4): involved in, IMP PMID:9514914
- S1pr1 (sphingosine-1-phosphate receptor 1): involved in, IEP PMID:7959012
- Hdac7 (histone deacetylase 7): involved in, IEP PMID:12850547
- Wnt5a (Wnt family member 5A): involved in, IEP PMID:16909041; IBA
- Ptpru (protein tyrosine phosphatase, receptor type, U): involved in, NAS PMID:8989520
- Trpc5 (transient receptor potential cation channel, subfamily C, member 5): involved in, IEP PMID:21618530
- Tubb4b (tubulin, beta 4B class IVb): involved in, IMP PMID:12234689
- Dpysl5 (dihydropyrimidinase-like 5): involved in, IEP PMID:11034345; IEA
- Parl (presenilin associated, rhomboid-like): involved in, IEP PMID:14732705
- Id3 (inhibitor of DNA binding 3): involved in, IEP PMID:7908517; IBA
- Tent2 (terminal nucleotidyltransferase 2): involved in, IEP PMID:23933240
- Hspa1b (heat shock protein family A (Hsp70) member 1B): involved in, IEP PMID:23000394
- Baiap2 (BAR/IMD domain containing adaptor protein 2): involved in, IEP PMID:25586189; IEA; ISO
- Mapt (microtubule-associated protein tau): involved in, NAS PMID:15043998
- Snap25 (synaptosome associated protein 25): involved in, IEP PMID:24841827
- Hspa5 (heat shock protein family A (Hsp70) member 5): involved in, IEP PMID:19322020
- Ak1 (adenylate kinase 1): involved in, IEP PMID:10101232
- Sox11 (SRY-box transcription factor 11): involved in, IBA; IEA; ISO
- Gpc2 (glypican 2): involved in, IDA PMID:8294498
- Dnmt1 (DNA methyltransferase 1): involved in, IEP PMID:19660178
- Ier2 (immediate early response 2): involved in, IDA PMID:17156131
- Trpc6 (transient receptor potential cation channel, subfamily C, member 6): involved in, IEP PMID:20479868
- Eomes (eomesodermin): acts upstream of or within, ISO | involved in, ISO
- St8sia2 (ST8 alpha-N-acetyl-neuraminide alpha-2,8-sialyltransferase 2): involved in, IEP PMID:8703013
- Psd (pleckstrin and Sec7 domain containing): involved in, IEP PMID:11834294
- Dapk3 (death-associated protein kinase 3): involved in, IEP PMID:12445468
- Brsk2 (BR serine/threonine kinase 2): acts upstream of or within, ISO | involved in, ISO
- Rxrg (retinoid X receptor gamma): involved in, IEP PMID:15664689
- Snph (syntaphilin): involved in, IEP PMID:12941459; IBA
- Rest (RE1-silencing transcription factor): involved in, IEP PMID:24841827
- Id1 (inhibitor of DNA binding 1): involved in, IEP PMID:7908517; IBA
- Gfra1 (GDNF family receptor alpha 1): involved in, IMP PMID:21865882
- Dmd (dystrophin): involved in, IEP PMID:8858620
- Hdac6 (histone deacetylase 6): involved in, IEP PMID:12850547
- Dnmt3a (DNA methyltransferase 3 alpha): involved in, IEP PMID:19660178
- Cdk5r1 (cyclin-dependent kinase 5 regulatory subunit 1): involved in, IDA PMID:8846918
- Nnat (neuronatin): involved in, IEP PMID:8949924; IBA
- Pitx2 (paired-like homeodomain 2): involved in, IEP PMID:16408195
- Pou3f2 (POU class 3 homeobox 2): acts upstream of or within, ISO | involved in, ISS; ISO
- Prkcq (protein kinase C, theta): involved in, IEP PMID:10944456
- Casp3 (caspase 3): involved in, IEP PMID:15248196; IBA
- Agtr2 (angiotensin II receptor, type 2): involved in, TAS PMID:14664700
- Fos (Fos proto-oncogene, AP-1 transcription factor subunit): involved in, IMP PMID:32385110
- Lrrk2 (leucine-rich repeat kinase 2): acts upstream of or within, ISO | involved in, IEA
- L1cam (L1 cell adhesion molecule): involved in, IEP PMID:24841827
- Hdac9 (histone deacetylase 9): involved in, IEP PMID:12850547
- Ddit4 (DNA-damage-inducible transcript 4): involved in, IMP PMID:21368030
- Tubb6 (tubulin, beta 6 class V): involved in, IMP PMID:12234689
- Chrdl1 (chordin-like 1): involved in, IMP PMID:14684875
- Map2k1 (mitogen activated protein kinase kinase 1): acts upstream of or within, ISO | involved in, IMP PMID:17202850; IBA
- Ppp2r2b (protein phosphatase 2, regulatory subunit B, beta): involved in, IEP PMID:12716901
- Hdac5 (histone deacetylase 5): involved in, IEP PMID:12850547

Genes annotated directly: involved in, IBA (48):
- Acsl3 (acyl-CoA synthetase long-chain family member 3)
- Ascl2 (achaete-scute family bHLH transcription factor 2)
- Erbb2 (erb-b2 receptor tyrosine kinase 2)
- Erbb3 (erb-b2 receptor tyrosine kinase 3)
- Erbb4 (erb-b2 receptor tyrosine kinase 4)
- Gsx1 (GS homeobox 1)
- Id4 (inhibitor of DNA binding 4)
- Insm1 (INSM transcriptional repressor 1)
- Irx1 (iroquois homeobox 1)
- Irx3 (iroquois homeobox 3)
- Irx4 (iroquois homeobox 4)
- Irx5 (iroquois homeobox 5)
- Irx6 (iroquois homeobox 6)
- Lhx1 (LIM homeobox 1)
- Lhx4 (LIM homeobox 4)
- Lhx5 (LIM homeobox 5)
- Lhx6 (LIM homeobox 6)
- Lhx8 (LIM homeobox 8)
- Lhx9 (LIM homeobox 9)
- Met (MET proto-oncogene, receptor tyrosine kinase)
- Noto (notochord homeobox)
- Nr2e3 (nuclear receptor subfamily 2, group E, member 3)
- Otp (orthopedia homeobox)
- Rtn2 (reticulon 2)
- Rtn3 (reticulon 3)
- Rtn4 (reticulon 4)
- Runx3 (RUNX family transcription factor 3)
- Sox14 (SRY-box transcription factor 14)
- Sox3 (SRY-box transcription factor 3)
- Sox4 (SRY-box transcription factor 4)
- Tuba1a-ps1 (tubulin, alpha 1A, pseudogene 1)
- Tuba1b (tubulin, alpha 1B)
- Tuba1c (tubulin, alpha 1C)
- Tuba4a (tubulin, alpha 4A)
- Vax1 (ventral anterior homeobox 1)
- Vax2 (ventral anterior homeobox 2)
- Wnt1 (Wnt family member 1)
- Wnt10a (Wnt family member 10A)
- Wnt10b (Wnt family member 10B)
- Wnt11 (Wnt family member 11)
- Wnt16 (Wnt family member 16)
- Wnt2b (Wnt family member 2B)
- Wnt4 (Wnt family member 4)
- Wnt6 (Wnt family member 6)
- Wnt7a (Wnt family member 7A)
- Wnt8a (Wnt family member 8A)
- Wnt8b (Wnt family member 8B)
- Wnt9a (Wnt family member 9A)

Genes annotated directly: acts upstream of or within, ISO (63):
Abcb1b, Abl1, Abl2, Aldh1a2, Ankrd11, Atoh1, Bag1, Bahcc1, Barhl2, Bhlhe22, Brsk1, Ccnd1, Cebpb, Chat, Cntnap4, Diaph3, Dok5, Drgx, Dync2h1, Edn3, Efna1, Epha2, Fam168b, Gas7, Gata2,
Gata3, Hdac1, Hdac2, Helt, Herc2, Hoxc8, Hoxd1, Isl1, Kcnq2, Kcnq3, Kdm2a, Lnx2, Lypd6, Mnx1, Napa, Ndn, Ndp, Neurog1, Neurog2, Notch1, Nr4a2, Otx2, Phox2b, Pigt, Pou4f1,
Pou4f2, Ppia, Ppial4d, Psen1, Rb1, Rbpj, Ret, Tal1, Tbr1, Thap11, Tlx1, Tlx3, Trappc9

Genes annotated directly: acts upstream of or within, ISO | involved in, IBA (8):
- Acsl4 (acyl-CoA synthetase long-chain family member 4)
- Emx1 (empty spiracles homeobox 1)
- Emx2 (empty spiracles homeobox 2)
- En1 (engrailed homeobox 1)
- En2 (engrailed homeobox 2)
- Lmx1a (LIM homeobox transcription factor 1 alpha)
- Lmx1b (LIM homeobox transcription factor 1 beta)
- Runx1 (RUNX family transcription factor 1)

Genes annotated directly: involved in, ISO (13):
Aifm1 Ctnnb1 Hipk1 Hipk2 Il1rapl1 Myef2 Nap1l2 Nfix Pax6 Pin1 Ptprd Ryk Zic3

Genes annotated directly: involved in, IEA (5):
Arx Fat4 Myo7a Olig2 Prdm12

Genes annotated directly: involved in, IEA; ISO (8):
Ldb1, Smarca1, Wnt7b, Cend1, Ercc6, Nova2, Adnp, Ophn1

Genes annotated directly: involved in, ISS; ISO (6):
- Fut9 (fucosyltransferase 9)
- Mef2c (myocyte enhancer factor 2C)
- Nif3l1 (NGG1 interacting factor 3 like 1)
- Ntrk2 (neurotrophic receptor tyrosine kinase 2)
- Atp2b2 (ATPase plasma membrane Ca2+ transporting 2)
- Itm2c (integral membrane protein 2C)

Genes annotated directly: involved in, IBA; ISO (4):
- Vxn (vexin)
- Dtnb (dystrobrevin, beta)
- Rtn1 (reticulon 1)
- Tuba1a (tubulin, alpha 1A)

Identifier: GO:0030182
Parent terms: is a cell differentiation; part of generation of neurons
Child terms with annotated genes: noradrenergic neuron differentiation (11); medial motor column neuron differentiation (2); central nervous system neuron differentiation (265); hair cell differentiation (63); mechanoreceptor differentiation (95); photoreceptor cell differentiation (86); neuron fate commitment (78); neuron development (1015); peripheral nervous system neuron differentiation (12); neuroendocrine cell differentiation (11); dopaminergic neuron differentiation (34); GABAergic neuron differentiation (39); glutamatergic neuron differentiation (32)
